Organism: Homo sapiens
Source: miEAA, miRBase Seed family mature

microRNAs (1):
hsa-miR-6515-3p

microRNA set: CUCUUCA
